Gene list: Buerger disease
Species: Homo sapiens
Database: Enrichr library Rare Diseases GeneRIF Gene Lists
Set type: genes associated with a disease
Resource: https://www.ncbi.nlm.nih.gov/gene/about-generif

Genes (46):
- FLT1 (fms related receptor tyrosine kinase 1)
- APOE (apolipoprotein E)
- SERPINE1 (serpin family E member 1)
- APOC1 (apolipoprotein C1)
- CR1 (complement C3b/C4b receptor 1 (Knops blood group))
- PLAU (plasminogen activator, urokinase)
- HLA-DPB1 (major histocompatibility complex, class II, DP beta 1)
- FANCD2 (FA complementation group D2)
- HGF (hepatocyte growth factor)
- HMGB1 (high mobility group box 1)
- FGF2 (fibroblast growth factor 2)
- MTHFR (methylenetetrahydrofolate reductase)
- SELE (selectin E)
- CXCL8 (C-X-C motif chemokine ligand 8)
- PICALM (phosphatidylinositol binding clathrin assembly protein)
- SQLE (squalene epoxidase)
- HIF1A (hypoxia inducible factor 1 subunit alpha)
- CD14 (CD14 molecule)
- ERBB2 (erb-b2 receptor tyrosine kinase 2)
- CXCL1 (C-X-C motif chemokine ligand 1)
- NOS3 (nitric oxide synthase 3)
- MMP9 (matrix metallopeptidase 9)
- HLA-DRB1 (major histocompatibility complex, class II, DR beta 1)
- VEGFA (vascular endothelial growth factor A)
- F5 (coagulation factor V)
- MYD88 (MYD88 innate immune signal transduction adaptor)
- TIMP1 (TIMP metallopeptidase inhibitor 1)
- MMP3 (matrix metallopeptidase 3)
- CSF1 (colony stimulating factor 1)
- NOTCH1 (notch receptor 1)
- PLCG1 (phospholipase C gamma 1)
- CDK1 (cyclin dependent kinase 1)
- ICAM1 (intercellular adhesion molecule 1)
- BIN1 (bridging integrator 1)
- IL1B (interleukin 1 beta)
- CLU (clusterin)
- MAPT (microtubule associated protein tau)
- ITGA2B (integrin subunit alpha 2b)
- ITGA2 (integrin subunit alpha 2)
- TAC1 (tachykinin precursor 1)
- BRCA1 (BRCA1 DNA repair associated)
- VCAM1 (vascular cell adhesion molecule 1)
- F2 (coagulation factor II, thrombin)
- EDN1 (endothelin 1)
- PENK (proenkephalin)
- MOSPD3 (motile sperm domain containing 3)
